# cellular response to isoquinoline alkaloid

Organism: Homo sapiens
Source: Harmonizome dataset GO Biological Process Annotations 2015
Set type: biological process

Any process that results in a change in state or activity of a cell (in terms of movement, secretion, enzyme production, gene expression, etc.) as a result of an isoquinoline alkaloid stimulus. An isoquinoline alkaloid is any member of a group of compounds with the heterocyclic ring structure of benzo(c)pyridine which is a structure characteristic of the group of opium alkaloids. (Gene Ontology, GO_0071317)

Genes (4):
AIF1, EGR1, OPRM1, PPP1R9B

Link: http://amigo.geneontology.org/amigo/term/GO:0071317
